# HCT 116

Organism: Homo sapiens
Source: Harmonizome dataset Klijn et al., Nat. Biotechnol., 2015 Cell Line Gene Expression Profiles
Set type: cell line
Association: gene-cell line associations by differential expression of gene across cell lines
Measurement: gene expression by RNA-seq

Human colon colorectal carcinoma cell line from a male organism. Human colon carcinoma cell line; established from the primary colon carcinoma of an adult man. (BRENDA Tissue and Enzyme Source Ontology, BTO_0001109)

High expression (718):
CTU2, SNORD48, PDP1, ABHD10, PPRC1, ITPRID2, SNORD25, BMS1, EIF3A, PDCD11, DNAAF3, ATG12, AP3S1, POLRMT, AKAP12, RAC3, TWNK, MCMBP, RRP9, ZBTB20, TCF7L2, NPM3, CCDC124, VTI1A, CTR9,
SLC30A3, NOLC1, CPOX, TRIM72, DDX46, KITLG, KLHDC4, TCF25, PES1, SEC23IP, HSP90AB1, PWP2, CIBAR1, CCDC137, DHX37, LOC143188, RNF141, POLR1E, RPF1, AP1S3, M1AP, HPS6, CHUK, NAF1, SYTL3,
MIR1292, RECQL4, POMK, EZR, NOL11, PSMD12, MRPS23, PCGF6, LMNB2, KLHL18, RPUSD1, ZDHHC6, ALYREF, DEF8, PRMT5, SMARCA5-AS1, DYNLL2, THRAP3, DHX30, MIR636, SNORD86, RFC5, NEIL2, MIR4745, GEMIN4,
STX10, COX15, NOC2L, HSP90AB3P, CACUL1, EIF5A, EIF4A3, ADNP2, HSPE1, SH3RF1, XRCC4, PRPF4, MTAP, METAP1, CILP2, LRFN1, NME1, RCC1, SLC68A1, JMJD8, UTP15, HNRNPM, DOHH, PHRF1, SGTA,
SRP68, WDR43, SPATA2L, USP10, HSPE1-MOB4, TBL3, MSX1, HSPD1, POP1, SHPK, RSPH3, TRIB1, CLOCK, HIF1AN, KHSRP, CWF19L1, NOL9, GTF2H3, KCNH3, GEMIN5, ANKRD19P, XAB2, VPS9D1-AS1, MRM3, RBM14,
SAFB, PABIR3, BOP1, CHPF, GAR1, RAD23B, PABIR2, CLDND1, MRPL38, ACTG1, AFG2A, TOMM22, ADAP2, STRA13, POLR3G, CUTC, PTBP1, MFSD11, INTS2, PHB1, TNFRSF18, KLF16, TAF1A, RBM12B, SLC19A1,
MRTO4, DDX54, TONSL, RPUSD2, POLR1G, POLR2E, TUFM, BCCIP, GRPEL1, TMA7, PGAM5, FAT1, SRSF1, GRWD1, PRDX3, MRPL10, CPNE7, EEF1AKMT2, ULBP3, NOB1, KLHL11, MPP7, CACTIN, PUS1, PTPN11,
SFSWAP, STK39, SF1, ANKRD11, LSM12, USP39, DDX51, PKN3, NUDC, EMC8, METTL16, TSEN54, ABRAXAS2, CHMP1A, SYMPK, PRR22, MIR1181, EIF4E, EDRF1, SRSF6, SRRM1, PRMT5-AS1, XRCC6, PMPCA, ANKRD40,
MAP2K4, GCAT, CCDC157, KLHL26, PER1, CLUH, RTN4RL2, TAF1C, NUP188, WDR75, TMEM52, NUP85, IRAG1, SNORD74, TAF15, RPS6KB1, SLC25A22, DCTPP1, RABEPK, CFD, TFAP2E, SNORD88B, BYSL, NECTIN3, DIS3L2,
SNORD104, MAP2K7, SNORD43, PALD1, DDN, HMGA1, WDR74, TRUB1, SPRYD3, FDXR, CYB5B, HGS, CHERP, SYNCRIP, KANK3, PSMC1, AFG3L1P, GNAI1, MOSPD1, ARHGEF19, ERI1, LETM1, WNT10B, LOC100506860, MCM10,
TSLIG3C, NDUFB8, NIP7, RRN3, LTV1, KLHL17, CHORDC1, PHLDA2, PEX14, DDHD1, MEN1, SART3, PDE4B, NOSIP, LRRC59, GPAT2, MAK16, RNASEH1, BCORL1, CACTIN-AS1, SNAPC4, AGO2, WDR18, UTP18, TRMT1,
CSPP1, SNORD56, TRIM28, DNMBP-AS1, FANCA, RNF126, LCOR, RAP1GAP2, WBP4, PPID, NCLN, GSTO2, NACC1, CBARP, EPOP, NOP56, TMEM177, PA2G4, IMP4, MCAT, MED13L, NLE1, NAA15, DHODH, NOP14,
KXD1, STIP1, METTL15, SAP30BP, KRR1, HNRNPL, IER5L, TERF2, NFKBIB, AGPAT5, TK1, CCDC86, RBM12B-AS1, SNORA17B, CCDC12, DHX16, DCAF1, LOC731605, SLC25A32, C16orf46, SNORA61, COA7, TSPAN5, THUMPD3, FBXO6,
NHLRC2, TMEM161A, CCDC57, ADGRF3, NOM1, PLRG1, SMG8, PPP1R8, FBXO31, FEM1A, MIR4721, ZNF778, ELFN2, MIR3940, SHANK3, VPS9D1, APRG1, ASAH2B, PPAT, LSM6, GTPBP3, METTL2A, NRF1, SF3A2, SPOUT1,
UHRF1, SMNDC1, GAN, NME1-NME2, ELAC2, CNNM2, SNHG12, MCIDAS, FAM3C, PLK3, ADAT3, PYCR1, DDA1, RPIA, TOP1, CCNF, E2F4, SLC25A28, PDE4A, SUGT1, DSCC1, MIR3618, NEURL4, PPIH, TRMT44,
SFR1, QTRT2, SOCS6, BCL2L12, MRPL12, TTI2, CARM1, PRMT1, DCP1A, NMU, UBE2O, LARGE2, VDAC2, SPINDOC, FRMD5, RTBDN, WDR82, WDR3, TRA2A, LOC100129215, ETF1, SNORA17A, CDT1, DGCR8, RPTOR,
PUF60, ARHGAP12, VARS1, POLR1B, MAP2K3, CCT2, RDH13, CCAR2, MRPL4, GNL3, LINC00641, PHF5A, LOC100288123, MSH4, MRPL1, DDX42, YJU2, DCXR, NOC4L, TRAP1, MT1E, DDX18, GTF2H2C, GCN1, RPS3A,
COG8, SORD, MAD2L1, PLIN5, CDC37, MRPL18, RBM12, WDR5, EIF1AD, NSUN5, ZNF142, SAE1, CDC20, CTRL, METAP2, GPAM, SNRNP40, RUVBL2, MCM5, PLAC8L1, FBRSL1, HNRNPD, FAHD2CP, GRIN1, URB2,
PUSL1, GTF2F1, TCP1, ABCF2, POLDIP3, RUVBL1, PTGES2, MTX3, CCT7, PTMA, RRP1B, FASN, FBXL19, PRKACB, FUBP3, LARP4, PPP1R9B, RAD51C, CORIN, MIS18A, TTC4, GRPEL2, TSR1, CSNK2A1, KIF18B,
DFFA, POLR2A, SEMA6B, SNRNP70, EXOSC4, SACK1G, AIRIM, CTDP1, SCRIB, ARMC7, CDCA4, PPP3CA, AARSD1, ZNF205, HNRNPC, H3-3B, MAEA, GNA11, LLPH, BLOC1S2, PARP2, PLCB3, USP36, GUCA1B, DCAF13,
CRLF3, UBE2K, LYAR, EXOSC9, RPL22L1, DNAJC11, ESF1, NTMT1, CDK11A, OGFR, NR1D2, DHX34, JMJD6, HMGB1, SLC16A3, PDE12, FABP5, AOC2, B3GNT4, MRPS22, SFXN1, MRPL43, ANAPC2, GCSH, POLR2D,
NELFA, FTSJ3, MYEOV, POLR1C, NOS3, RRP1, PPIE, NUFIP1, TNK1, NUP58, POLR1A, GTF2H2, MIR3661, C19orf44, PPARGC1B, DLEU2, DNMBP, TIMM17A, KLHL8, CBX6, TSLIG3B, LOC100130331, POLG2, MIR4741, MROH7-TTC4,
GTF2H2C_2, DDX21, DUOX1, RRM2, MTUS1, MED17, EMG1, NAA25, TNFRSF10A, CHD5, THOP1, BUB1B, CDC42EP1, FARSA, SDAD1, HNRNPH1, LARP4B, SERTAD2, ATAD3A, NYAP1, HNRNPA1, NR1D1, C11ORF48, EXOSC3, CDC26,
ABT1, MTF1, PNO1, MIR4720, TRIM41, GTF3C4, UTP4, SMU1, PRPF40A, TATDN1, NOC3L, MRRF, SNORA16A, C8orf76, AMPD3, F2RL1, ZFAND1, REXO1, C1QBP, EXOSC7, RSPO1, BDNF, NT5C3B, PRPF31, TIMM44,
ABCE1, SNHG16, UNC13A, HAS3, OTUD6B, BDNF-AS, KLC3, EML3, TMEM70, HSP90AA1, SNU13, ISOC1, MTERF3, NAGS, ZNF205-AS1, FOXK1, KPNA2, TFCP2, MAPK15, MSI1, MBNL1-AS1, POFUT3, CCT3, ALOXE3, UTP3,
CHAF1A, DIMT1, RPA1, METAP1D, PPM1D, SUFU, RTEL1, MAP1S, CDC6, DPH7, ZNF121, INTU, RSAD1, PAICS, ARHGAP29, COIL, ATAD3B, WRAP73, RTEL1-TNFRSF6B, PAK6, DCBLD2, WDR36, SUPT16H, CHTF8, STXBP4,
FBXL16, MRPS2, NAT9, TNRC6A, SRSF10, MED16, RABGGTB, GRB2, GLOD4, AXDND1, SSRP1, SNHG9, E4F1, FBXL6, URB1, DVL1, GPS1, NUCLEOLIN, NUBP2, C1orf52, NFAT5, CACNA2D2, SDF2L1, TFAP4, TTLL12,
SF3A1, TMEM74B, CHRNA10, HOXA-AS3, RBFA, LZTS2, USP46, TAF2, SURF6, GTF2F2, AKAP8, C19orf25, TRIP10, OGFOD3, SAMD13, MIR937, NOP2, RTTN, RIOX2, SIRT7, ESPN, MRPL49, LSM4, QRICH1, FAM171A1,
TASOR2, BTRC, TBC1D24, NAT10, ADAM11, PHLDB2, DHX15, MST1P2, TEX10, EXOSC2, SLF2, SNORA64, EFNA2, THOC5, EARS2, IMPDH2, MPHOSPH6, TP73

Low expression (700):
LMBRD2, PHF14, GUSBP1, TCEAL1, H4C8, SMAP1, SPAG16, NIPSNAP3B, NEURL2, ZNF571, NNT-AS1, B3GAT2, ZNF841, RAB5B, TP53TG1, ARV1, SFT2D3, MSH3, ACOT1, SNORA71E, SCCPDH, ZSWIM3, IFT70B, UPK3BL1, ATOSA,
LOC100652972, SLC35F5, ANKAR, NCOR1, LOC286367, ZNF223, STAT5B, ZNF432, CCPG1, ACOT2, CASD1, TOGARAM1, KCNMB3, LINC00667, ZNF836, ZNF718, TARBP1, POLR2J2, EXOC4, PGBD4, ZNF605, BCL2A1, HBP1, EMC3, FRAT1,
MINDY1, TARS2, ZFP69, POLR2J3, AMACR, C1orf56, METTL9, C5, H2BC8, MACO1, DNAAF4-CCPG1, DHRS12, C1QTNF3-AMACR, ASTE1, SANBR, EOLA1-DT, PPP2R3B, NNT, GSAP, FAM3A, ACOT8, PPP1R11, CBFA2T2, WASHC3, ZNF93,
LOC100133286, HSPA6, ZNF773, MAP2K6, SUMO3, PIGQ, TMEM116, TCEAL3, SOS2, WAC-AS1, TAPT1-AS1, LOC284023, SCRN3, PDCD4-AS1, TXNIP, PCMTD1, CBR1, LMBRD1, RBL2, AQP11, ZNF20, RIMKLB, YPEL5, VMAC, LTN1,
ZSWIM4, H2BC13, ETFRF1, ST20, ATG2B, AMIGO1, TMEM59, TTC13, ZNF284, KIF28P, ST3GAL3, SERINC1, GMDS-DT, ZNF625-ZNF20, CTSF, LOC100132356, ZFP69B, ING2, LOC374443, VN1R1, ST20-AS1, COMMD7, TAPBPL, LOC100507291, ZNF846,
RIT1, GUSBP2, EFHC1, H2BC11, RNF113A, H4C16, H2AC13, H2BC21, H2BC7, MCCC1, TFE3, PIK3R3, IRF2BP2, LOC286437, IRF2, LOC100506639, CIRSR, MSL3, CP, PIGC, RNF181, PGAM2, NHLRC3, SCAMP1-AS1, AAMDC,
GBP1, ZNF510, FBXO43, HGSNAT, PNRC1, ZNF688, NF1, DPY19L2P2, PURB, ACTR1B, RABIF, MIR4657, PRR29, MLH1, H3P6, CEP83-DT, TUG1, WDR5B, YIF1A, HDGFL3, SLC38A6, PPP1R3F, ING4, EDEM1, ZMYM2,
DEMA1, CDK13, PGLS, DLGAP3, ZNF785, UVRAG, BCKDHB, RSPH9, SEC63, CHFR, DNAJC3-DT, ZBTB1, SYCP2, NIPSNAP3A, WARS2, C2orf68, CCDC92, STAT5A, PSMB8, PPP1R3D, FANCF, CAMK2A, ZNF26, IFT70A, UGP2,
ZNF461, TMEM60, UNC79, THTPA, SEC22A, MBD4, LOC643072, INE2, RORA, CPNE5, RNF146, LINC00938, ZNF181, ITGB2, KLC4, NRL, PARP10, ZNF563, DKFZP586I1420, RAPGEF4, MORC2-AS1, CIART, HSF2BP, LOC100506354, DMAC2L,
ZNF433, ERP44, SLC71A1, MX1, PIK3IP1, RARB, ZNF419, EXO5, COG5, APOL6, GBA1LP, LOC285819, LOC100510710, SLA2, RCN3, TMEM219, CARD6, DNASE1L1, LOC283887, LOC100294145, LINC01003, ZNF671, GARIN1A, PRORSD1P, TAGLN2,
PNPLA8, ZNF747, KRCC1, DNAH7, NRM, TTC3P1, HEXA, ZNF681, SKIL, FAM174B, MANSC1, CCNG2, NPL, EIF2AK3, C1orf220, LRRC8D, ARID4A, ENTPD3, PEX19, ARPC3, NRSN2, SPATA25, OSER1-DT, SPG11, HEATR4,
PIGN, ZNF876P, BMF, LOC100505991, ROBO1, KMO, SLC13A3, UBE2Q2, BNIP3L, ZNF550, SLC35E3, MAGI2, AFG1L, OPN3, H2AC15, DHRSX, HERPUD2, OAS1, ERCC5, BIVM-ERCC5, LOC389247, AGA, KLHDC2, LINC01176, LOC100506476,
STARD7-AS1, DNAJC10, FUNDC2, QNG1, BTG1, FNDC5, RNF5P1, SKIC3, CNPY4, FAM234A, ZNF442, MAPDA, HIVEP1, LINC00324, MXD1, BABAM2, PCDHB9, C1orf162, AACS, NCOA7, PRKCI, TNFSF10, COA5, ANXA9, SPCS2P4,
WDPCP, PRDM2, AUTS2, LOC100506207, KBTBD2, FAM120C, JPX, USP47, ZNF844, ZER1, SSPN, ORMDL1, TMBIM4, TIGD7, TXNDC9, DTX3, EXOC3-AS1, MMAB, THAP2, ZNF141, CBLB, TRAPPC11, PFN4, PDE4D, SWI5,
ARFGAP3, DDX50, SMPD1, HEXA-AS1, MMUT, HCG11, MAST4, TNKS2, SLC35E2A, KIRREL3, RHBDL2, RASA4CP, STX4, NT5C1B-RDH14, LOC100507634, ERAP1, ARL2-SNX15, RIOX1, NLK, TYSND1, ACSS1, STOML1, PRICKLE2, ZSCAN12, CBS,
VLDLR, SEMA4A, MTG1, TM9SF3, CKLF, DYNLRB1, TMEM87B, SSR2, GABPB1-IT1, PCDHB10, YIPF4, TCF4, RALGAPB, KLHL24, RAB24, THBS3, ZNF599, CCDC106, POLE4, AGBL2, CCDC61, LOC100130093, NPIPB4, CIDEC, ITM2B,
TNIP1, SLC25A13, TXNDC16, STS, ZNF300, NEDD9, SHISAL2B, ERMAP, TSPAN31, ZDHHC24, SIRT2, ORAI3, VAMP4, INCA1, PKD2L2, ZNF789, LOC401320, ZNF133, BDH2, GBP2, FUZ, TNFRSF14, ZBTB18, CKLF-CMTM1, TAFAZZIN,
HOMER2, ERVK13-1, ST7, TTC32, DOCK11, BTD, BET1, OSBPL2, PDZD11, LOC145783, CAPS, FBXL9P, ZNF709, GSTA4, MLLT11, CHMP4B, ZCWPW1, NORAD, C17orf100, INO80B-WBP1, LOC643770, FLJ44635, TRPT1, ABHD12, ZNF813,
GAB1, H2AC6, ERLEC1, ATP6V1C2, KCTD21, CCDC7, RNF24, IFI16, LINC01816, PSKH1, PSEN1, AGO4, C7orf25, TBC1D7, CGAS, ASB8, LOC653739, FOXP1, LOC646719, ZKSCAN8P1, CD14, TTC3, SDHAF4, MAP3K7CL, PPP1R3E,
ACP4, ZNF586, SERINC3, GPX3, CLTRN, LOC153684, MYO1H, KLHL3, CD99L2, SLC1A4, LOC400590, PSMA3-AS1, CD47, PBXIP1, GGPS1, LOC100507283, CPEB2, ADGRG2, ANPEP, SLC24A5, ZNF404, TMEM232, PTENP1, GUSB, CEP57,
ALMS1P1, EFCAB5, SLC25A44, LINC01134, DUSP10, CCDC127, DYNC1I2, MIR4750, CDKN2AIP, CTSK, AMY2B, ZNF234, NMRK1, WWC3, RNF39, CEP44, SLC35A4, H2BC5, KANSL1-AS1, TMSB4X, SAMD9L, YPEL3, KMT2C, RAB22A, PDIA6,
MOAP1, CASP3, PCDHB14, TTC28, ZFAND3, TAS2R20, LMO7, MIR4680, NHSL1-AS1, LOC100652758, ENTPD3-AS1, ELMO2, TRANK1, H2BC18, MCEE, LINC01144, SLC3A1, H2AC11, CTSS, ST7-AS1, CETN2, GNAS, ORMDL2, H1-2, TRMT2B,
ZNF266, LOC554206, PCED1B, WBP1, LAMP2, SARAF, DYNLT2B, SAP30L, CREBL2, HPS3, MRE11, DLL3, PDK1, C16orf86, LOC644762, PIGM, CHMP1B, LOC100270804, APOE, NOL4L, EDEM3, OS9, B3GNT1, LPIN1, SCP2,
CREBRF, ABHD16B, ZNF75D, PHOX2A, PNCK, R3HDM2, PIGX, NUCB1, PCAT6, STX16, RNY5, SPATC1L, RNF32-DT, TRAPPC6A, GLIDR, DENND4A, LOC339666, ZFAT, BTN3A1, CBY3, ENSA, GRIP1, DHTKD1, ANKS1B, GOLGB1,
LAPTM5, H3C4, DHX36, UBXN4, CLEC2D, RNF19A, MBD6, MSRB2, H3-3A, FEZ2, LY75-CD302, PDCD4, TBC1D23, GLB1, FBXO48, APOL3, ZNF546, NT5C1B, CDC42SE1, ACBD4, ZNF155, YY1AP1, ADAMTS4, ZNF506, COLGALT2,
KCTD21-AS1, RIBC1, TAF7, LOC648987, TTC17, PREPL, EXOC1, JPH4, DPH6-DT, TINF2, CD27, ZNF514, ALAD, TMX4, AFF4, BMPR2, CATSPER2P1, NHLRC4, RB1CC1, ARFGEF1, FAM167B, H2BC20P, ZNF248, ARLN, LINC01465,
PLBD1, RDH14, ZNF441, APOLD1, VTN, PIGZ, PHOSPHO2, PLPP6, TSPYL4, RTF1, CTDSP2, FTX, PMEPA1, TRIM44, GNB4, PRKD3, APOL1, ZNF106, SPTAN1, XKR9, ZNF226, ZC3H7A, TMEM167B, PLAG1, OST4,
SUSD6, TMEM63A, BOLA2B, TMEM254, P2RX6, NEK7, ST7-OT3, NDUFA12, JMJD4, NDUFB1, ACTL10, KIFAP3, H2BC4, ZNF654, HADHA, SSBP2, A1BG-AS1, CD302, FCGRT, MAP2K5, CRIPT, COP1, KLHDC1, GOLIM4, USP21
